Wieacker-Wolff syndrome
Homo sapiens, Rat Genome Database disease ontology annotations

A syndromic X-linked intellectual disability characterized by severe intellectual deficit, microcephaly, exotropia, distal muscle wasting and low digital arches that has material basis in variation in chromosomal region Xq13-q22.

Identifier: DOID:0060815
Synonyms: contractures of feet, muscle atrophy, and oculomotor apraxia; MCS; Miles-Carpenter syndrome; Miles-Carpenter X-linked mental retardation syndrome; MRXS4; oculomotor apraxia, with congenital contractures and muscle atrophy
Parent terms: is a apraxia; is a syndromic X-linked intellectual disability; is a X-linked recessive disease; is a syndrome; is a ophthalmoplegia; is a muscular atrophy; is a Contracture
Evidence codes: EXP inferred from experiment; IAGP association of genotype and phenotype

Genes annotated directly (1):
- ZC4H2 (zinc finger C4H2-type containing): EXP from CTD PMID:26056227; IAGP from ClinVar; IAGP from OMIM; 4 more
